deuterosome
Mus musculus, Gene Ontology annotations

A spherical, electron dense, cytoplasmic structure that is involved in de novo assembly of centrioles.

Identifier: GO:0098536
Parent terms: is a intracellular membraneless organelle
Aspect: cellular component
Evidence codes: IBA biological aspect of ancestor; IDA direct assay; ISO sequence orthology; ISS sequence or structural similarity

Genes annotated directly (6):
- Ccdc78 (coiled-coil domain containing 78): located in, ISS; ISO
- Cdc20b (cell division cycle 20B): located in, IDA PMID:30405130; ISO
- Cep152 (centrosomal protein 152): located in, IDA PMID:24240477
- Deup1 (deuterosome assembly protein 1): is active in, IBA | located in, IDA PMID:24240477
- Plk4 (polo like kinase 4): located in, IDA PMID:24240477
- Sass6 (SAS-6 centriolar assembly protein): located in, IDA PMID:24075808
